Organism: Bos taurus
Source: Gene Ontology annotations
Aspect: biological process
Evidence codes: IBA biological aspect of ancestor; IEA electronic annotation

Genes annotated directly (1):
- GOPC (golgi associated PDZ and coiled-coil motif containing): involved in, IBA

Genes annotated directly: involved in, IEA (6):
- ACTN2 (actinin alpha 2)
- ARF6 (ADP ribosylation factor 6)
- COMMD1 (copper metabolism domain containing 1)
- GPM6B (glycoprotein M6B)
- NEDD4L (NEDD4 like E3 ubiquitin protein ligase)
- PICALM (phosphatidylinositol binding clathrin assembly protein)

GO term: negative regulation of protein localization to cell surface
Any process that stops, prevents, or reduces the frequency, rate or extent of protein localization to the cell surface.
Identifier: GO:2000009
Synonyms: negative regulation of protein localisation at cell surface; negative regulation of protein localization at cell surface
Parent terms: is a negative regulation of protein localization; is a regulation of protein localization to cell surface
Regulates: negatively regulates protein localization to cell surface
